G-protein beta:gamma signalling
Homo sapiens, miEAA, miRPathDB Reactome mature

microRNAs (14):
- hsa-miR-2054
- hsa-miR-4725-5p
- hsa-miR-654-3p
- hsa-miR-184
- hsa-miR-6816-3p
- hsa-miR-1287-5p
- hsa-miR-133b
- hsa-miR-8080
- hsa-miR-126-3p
- hsa-miR-29a-3p
- hsa-miR-185-5p
- hsa-miR-29b-3p
- hsa-miR-29c-3p
- hsa-miR-125a-5p
